Fibroblast, Muscle
Homo sapiens, CellMarker 2.0

Cell Ontology: CL:0000057
Papers: Human and rat skeletal muscle single-nuclei multi-omic integrative analyses nominate causal cell types, regulatory elements, and SNPs for complex traits. Genome research 2021 (PMID 34815310)
Tissue: Muscle
Condition: normal

Marker genes (2):
- MYH1 (myosin heavy chain 1): experiment (PMID 34815310)
- MYH7 (myosin heavy chain 7): experiment (PMID 34815310)
